Rubinstein-Taybi syndrome
Mus musculus, Alliance of Genome Resources disease annotations

A syndrome characterized by short stature, moderate to sever intellectual disability, distinctive facial features and broad thumbs and first toes.

Identifier: DOID:1933
Synonyms: broad thumb-hallux syndrome; broad thumbs and great toes, characteristic facies, and impaired intellectual development; broad thumbs and great toes, characteristic facies, and mental retardation; CREBBP-RELATED CONDITION; CREBBP-RELATED DISORDER; RSTS
Parent terms: is a autosomal dominant disease; is a chromosomal deletion syndrome; is a intellectual disability; is a dysostosis; is a Multiple Abnormalities; is a Craniofacial Abnormalities
Evidence codes: IEA electronic annotation; TAS traceable author statement

Associated genes (4):
- Crebbp (CREB binding protein): implicated, TAS (Crebbp<Gt(U-San)112Imeg>) PMID:9949198; TAS (Crebbp<tm1Dli>) PMID:10673499; TAS (Crebbp<tm1Sis>) PMID:9294190; 1 more | implicated via orthology, IEA based on CREBBP (Hsa), nej (Dme)
- Ep300 (E1A binding protein p300): implicated via orthology, IEA based on EP300 (Hsa), nej (Dme)
- Nde1 (nudE neurodevelopment protein 1): implicated via orthology, IEA based on nudE (Dme)
- Ndel1 (nudE neurodevelopment protein 1 like 1): implicated via orthology, IEA based on nudE (Dme)
